Phenotype: increased cenH-derived RNA level
Species: Schizosaccharomyces pombe
Database: PomBase single-locus phenotype annotations
Description: A cell phenotype observed in the vegetative growth phase of the life cycle in which the amount of RNA transcribed from cenH measured in a cell is higher than normal. cenH is a region located between mat2-P and mat3-M that is homologous to centromeric repeats, and that produces non-coding RNAs and small interfering RNAs.
Identifier: FYPO:0004689
Synonyms: increased cenH RNA level; increased cenH-derived RNA level during vegetative growth; increased cenH-derived RNA transcript level
Parent terms: is a increased centromeric transcript level

Genes whose perturbation gives this phenotype (11):
- ash2 (Set1C complex and Lid2 complex subunit Ash2-trithorax family): ash2delta (deletion, quantitative PCR) PMID:25356590
- clr4 (histone lysine H3-K9 methyltransferase (Suv39) Clr4): clr4-IDR-Mut3 (amino_acid_mutation, Not assayed or wild type, quantitative PCR) PMID:40923761; clr4-IDR-Mut2 (amino_acid_mutation, Not assayed or wild type, quantitative PCR) PMID:40923761; clr4-IDR-Mut1 (amino_acid_mutation, Not assayed or wild type, quantitative PCR) PMID:40923761; 2 more
- epe1 (Jmjc domain-containing protein Epe1): epe1+ (wild_type, Overexpression, quantitative PCR) PMID:30573453
- lsd1 (histone demethylase SWIRM1): lsd1-deltaC (partial_amino_acid_deletion, Knockdown, quantitative PCR) PMID:32295063
- lsd2 (histone demethylase SWIRM2): lsd2-deltaC (partial_amino_acid_deletion, Knockdown, quantitative PCR) PMID:32295063
- sdc1 (Set1C complex and Lid2 complex subunit, Dpy-30 domain Sdc1): sdc1delta (deletion, quantitative PCR) PMID:25356590
- set1 (histone H3-K4 methyltransferase Set1): set1delta (deletion, quantitative PCR) PMID:25356590; set1-RRM1delta (fusion_or_chimera, Knockdown, quantitative PCR) PMID:25356590; set1-F (fusion_or_chimera, Not assayed or wild type, quantitative PCR) PMID:25356590; 3 more
- spf1 (Set1C PHD finger subunit Spf1): spf1delta (deletion, quantitative PCR) PMID:25356590
- swd1 (Set1C complex subunit Swd1): swd1delta (deletion, quantitative PCR) PMID:25356590
- swd2 (Set1C complex subunit Swd2.1): swd2delta (deletion, quantitative PCR) PMID:25356590
- swd3 (Set1C complex WD repeat protein Swd3): swd3delta (deletion, quantitative PCR) PMID:25356590
